Gene list: PMC6327858-mmc2.xls-exon skipping-List Of Alternative Splicing Modified By Digoxin Treatment 50nM For 48H In DM1 hESC MSC DMPK
Species: Homo sapiens
Database: Enrichr library Rummagene kinases
Study: PMC6327858
Set type: gene sets mined from supplementary tables of open-access papers
Resource: https://rummagene.com/

Genes (247):
AASS, ABCB6, ABHD11, ABI2, ACAD10, ACO1, ADGRG6, ADGRL2, AGAP3, AKAP11, AKAP17A, AKAP17BP, ANKHD1, ANKHD1-EIF4EBP3, ANKRD12, ANLN, AOX1, APAF1, APBB2, APLF, ARFIP1, ARHGEF1, ARHGEF11, ARL16, ARL4A,
ARMCX5, ARMCX5-GPRASP2, ATF2, ATG5, ATG9A, ATP5F1C, ATP7A, AURKB, BAZ2B, BBOF1, BCL6, BCLAF1, BPTF, BRD8, CAMK2D, CAMK2G, CCDC18, CCDC43, CDC14B, CDC14C, CENPE, CERT1, CHD8, CLCC1, CLIP1,
CLK2, COL16A1, COL25A1, CRYBG3, CSAD, CYLD, CYP20A1, CYP2R1, CYRIA, DAPK1, DCLRE1B, DCUN1D2, DIS3, DMD, DNM1L, DNMT3B, DPH3, DPH3P1, DROSHA, DYSF, ECT2, ELMOD3, ENAH, ESPL1, EVI5,
FAM13B, FN1, FNIP1, GANC, GGCT, GK5, GOLGA2, GOLGA4, GPRASP2, HDAC4, HECTD2, HERC3, HNMT, HSCB, HSD3B7, HSF2, HSPA14, IFT20, IFT88, IP6K2, IQCB1, IQCK, ITGA6, KIF23, KLHDC10,
KLHL18, KLHL42, LARP1B, LRRC20, LRRC37A, LRRC37A2, LRRC37A3, LRRC37B, LTBP1, MACROH2A1, MAGOH, MAP3K3, MAPK11, MAPKAPK5, MAST2, MBD5, MBNL1, MCAT, MEIS1, MFSD8, MIOS, MKS1, MLPH, MPDZ, MPHOSPH9,
MPI, MPP4, MRPS18C, MXRA7, MYL6, MYO5A, NABP1, NAV3, NBN, NCOA2, NECTIN3, NEDD4, NKTR, NLRC5, NME6, NPRL3, NRG1, NSUN6, NUCB2, NUMA1, NXPE3, OGT, OSBPL6, OSBPL9, PACRGL,
PALM2AKAP2, PARD3, PCNX2, PDE4DIP, PHKA1, PI4KB, PIGN, PIK3C2B, PLEKHM2, PLS3, POMT1, POU6F1, PPFIA1, PPHLN1, PPIP5K2, PPP4R3B, PREPL, PROKR1, R3HDM1, RAP1GAP2, RAPGEF6, RASGRF1, RBBP6, RBL1, RBM14,
RBM14-RBM4, RBM19, RBM4, RCOR2, RIPK2, RPS6KA6, RUNX2, SAXO6, SBF2, SECISBP2L, SERAC1, SESN3, SFSWAP, SHARPIN, SIK3, SLC37A4, SLMAP, SMARCD1, SNAPC5, SP140, SP140L, SPAST, SPATS2L, STAG2, STOML1,
STRN3, SUGP2, SUPT20H, SVIL, SYNE1, SYNRG, SYTL3, TANGO2, TBX3, TCEA2, TEAD1, TERF1, TJP1, TLR4, TMEM161B, TMEM25, TMEM44, TMEM69, TMUB2, TNIP2, TOGARAM1, TP53INP1, TPCN1, TPM1, TRA2A,
TRERF1, TSC22D2, TTC13, TUBG2, UBAP2L, UBTF, UGGT2, ULBP1, ULBP2, ULBP3, WASF3, WASHC2A, WASHC2C, WDR53, ZC3H11A, ZC3H11B, ZFAND5, ZMAT4, ZNF410, ZNF436, ZNF608, ZNF827
